ZNF696 (zinc finger protein 696)
Homo sapiens, TransmiR v3, ChIP-seq

Level 1: binding at a predicted promoter (1):
hsa-mir-12136

Level 2: binding at a promoter supported by high-throughput data (1):
hsa-mir-612
